Organism: Homo sapiens
Source: Harmonizome dataset CCLE Cell Line Gene CNV Profiles
Set type: cell line
Association: gene-cell line associations by copy number variation of gene across cell lines
Measurement: copy number variation by microarray

High copy number (478):
MIR548AE2, GUSBP3, LOC653486, LOC100506388, RFLNB, LIAT1, PEAR1, NTRK1, ARHGEF11, MIR765, LRRC71, INSRR, SH2D2A, ETV3L, ETV3, CYCSP52, SNX18, PRCC, LINC00189, HEMK2, BACH1, CCT8, USP16, MAP3K7CL, LTN1,
RWDD2B, TTC24, NAXE, GPATCH4, HAPLN2, IQGAP3, CRABP2, MRPL24, ISG20L2, METTL25B, HDGF, GRIK1-AS2, GRIK1, PMF1, PMF1-BGLAP, CCT3, PAQR6, BGLAP, TSACC, SMG5, GLMP, VHLL, TMEM79, SEMA4A, SLC25A44,
BCAN, NES, SCARNA4, SNORA80E, KHDC4, SYT11, RIT1, MEF2D, POU5F1P4, RAB25, LAMTOR2, MEX3A, RXFP4, EMB, ACTR3BP5, LINC00999, GON4L, MIR9-1HG, MIR9-1, RHBG, MSTO1, MIR555, SSR2, UBQLN4, LMNA,
ARHGEF2, PDZD2, YME1L1, MASTL, ACBD5, LRRC37A6P, APBB1IP, FAM238B, PDSS1, GAD2, FAM238A, ASH1L-AS1, RUSC1-AS1, RUSC1, FDPS, PKLR, HCN3, RAB18, GOLPH3, ADAM15, EFNA4, DCST1, LOC100505666, EFNA3, PTCHD3,
GJD4, ANKRD26, CLK2, ENTREP3, SCAMP3, GRAP, ABI1, LYZL2, MAP3K8, VPS53, NRP1, CHRNB2, ADAR, PMVK, CKS1B, MIR4258, LENEP, PBXIP1, SHC1, PYGO2, FLAD1, ZBTB7B, DCST2, MIR604, LINC00838,
ITGB1, FZD8, MIR4683, JCAD, MTPAP, SRD5A1, MIR4278, TENT4A, LINC01020, KIF5B, ICE1, LINC01018, UBE2QL1, LINC02145, LINC00691, MED10, ASH1L, SHE, UBE2Q1, ZEB1-AS1, ZNF438, PTCHD3P1, LYZL1, CFAP90, FASTKD3,
SEPTIN7P9, MIR938, KCNN3, NR1D2, ZNF33A, MTRNR2L7, ARHGAP12, NSUN2, MIR92B, THBS3, MUC1, MTX1, ZNF33BP1, ZNF248, NKIRAS1, RPL15, EFNA1, SLC50A1, DPM3, UBE2E1, LTAP1, HAX1, UBAP2L, AQP10, ATP8B2,
IRX2-DT, IRX2, MIR190B, TPM3, CFAP141, HMGCS1, CCL28, SELENOP, LOC401177, IRX1, TDRD10, TAS2R1, MTRR, MIR4636, ADAMTS16, MKX, MIR4458, MIR4458HG, LOC729506, ADCY2, LOC442132, SNORD123, SNHG18, ZNF37A, HSD17B7P2,
ZNF25, IL6R, LOC648987, LOC153684, NIM1K, ANXA2R, LOC100132356, ZBTB35, LINC00051, MIR4472-1, RPS27, JTB, SLC39A1, CRTC2, CREB3L4, RAB13, DENND4B, SLC27A3, GATAD2B, NPR1, ILF2, SNAPIN, TSNARE1, THRB, ATPSCKMT,
CDH18, KRTCAP2, TRIM46, CREM, S100A6, PTGER4, MROH2B, TTC33, RPL37, LOC100506548, SNORD72, CARD6, PRKAA1, CCDC152, TMEM267, S100A1, S100A13, S100A14, S100A16, GHR, CHTOP, C5orf34, PAIP1, BASP1-AS1, BASP1,
MRPS30, ODAD2, PURPL, LOC100129055, RIMOC1, FBXO4, MPP7, IRX4, BAMBI, LINC00837, MARCHF6, CCT5, CUL2, ANKRD33B, ROPN1L, LSP1P3, WAC-AS1, LINC01019, WAC, INTS3, SLC45A2, RXFP3, NDUFS6, MRPL36, MIR4277,
TARS1, LOC340113, EPC1, ZEB1, ADAMTS12, S100A5, CDH6, CDH9, PLCXD3, C7, S100A3, S100A4, S100A2, NUP210L, GDNF, DAB2, C9, MARCHF11, DAP, OXCT1, RETREG1, ZNF622, CMBL, LOC646719, LOC285692,
SLC1A3, PARD3, NPR3, SUB1, SEMA5A, AMACR, C1QTNF3, MYO10, IL7R, NNT, SPEF2, NUP155, CPLANE1, NIPBL, FYB1, FGF10, NADK2, MIR580, SKP2, LMBRD2, MTMR12, PRDM9, ZFR, VENTXP7, CAPSL,
FBXL7, UGT3A2, MIR4637, UGT3A1, OTULINL, MIR4279, PMCHL1, DROSHA, C5orf22, RICTOR, LOC728613, EGFLAM-AS4, WDR70, EGFLAM, NRIP1, HSPB3, LOC340107, RANBP3L, C1QTNF3-AMACR, MIR3650, ANKH, LOC100130744, OTULIN, OR6C3, OR6C75,
DNAH5, SDHAP3, TTC23L, RAD1, BRIX1, DNAJC21, AGXT2, SAMSN1, SAMSN1-AS1, LOC388813, LIFR, GRAPL, LPCAT1, MIR4791, OSMR, MIR4457, CLPTM1L, OR6C65, OR6C1, OR6C76, OR6C2, PRLR, SLC6A3, RAI14, TRIP13,
GBA1, KCNH8, MIR581, OR6C68, OR6C70, SATB1, CDH12, LRRC14B, CCDC127, PLEKHG4B, OR9K2, OR6C6, OR6C74, ZNF385D, C6, SDHA, PDCD6, GBA1LP, BRD9, OR10A7, OR6C4, AHRR, SLC9A3-OT1, MIR4456, LOC100506688,
EXOC3-AS1, EXOC3, SLC9A3, MIR4635, NKD2, MIR3714, SVIL, SLC6A19, SLC6A18, HCN1, DAZL, PLCL2, CDH10, GUSBP1, ANKRD30A, LOC339862, TBC1D5, TERT, RPP38, RPP38-DT, SHLD2P1, LOC574538, CCNY, ECHDC3, SLC6A12,
USP6NL, DPH3, OXNAD1, LOC283070, CAMK1D, PPIAP30, OLAH, ACBD7, MIR4480, FST, MCM10, CEP72, METTL6, COLQ, MIR4270, EAF1, RFTN1, PHYH, UPF2, UCMA, LINC00710, SFTA1P, NDUFS4, MINDY3, TRIO,
CELF2-AS2, FAM171A1, NMT2, CCDC3, NUDT5, MIR1265, PROSER2-AS1, PROSER2, HACL1, LINC01194, ITGA8, CDNF, HSPA14, SUV39H2, OPTN, CELF2, SH3BP5-AS1, COL6A4P1, CAPN7, NR2C2, RBSN, FGD5-AS1, MRPS25, SH3BP5, PRPF18,
CUBN, BEND7, MIR563

Low copy number (445):
CSNK1G2, FAM184A, DNAAF10, NAIP, ROBO4, RNU6-71P, SEH1L, CTHRC1, ZBTB7C, GUSBP9, CABCOCO1, CHRDL1, SMIM35, DNAH8, LOC100131047, DOC2B, NECTIN1, PLIN5, ROBO3, GRIK4, SLC14A2, RPH3AL, PCDH9, ZMYM5, TRIM16,
SLAIN1, NUTM2A, GJA3, PNPLA4, MREG, BAGE4, BAGE3, BAGE2, TPTE, ZBTB46, POTEH, LINC00421, ADGRE1, TPTE2, ROS1, MYH13, BANP, OR5K3, LINC00113, CTIF, RERE, RNU6-52P, LINC00442, MPHOSPH8, KRTAP21-3,
KRTAP21-1, KRTAP21-2, KRTAP11-1, KRTAP7-1, DAB2IP, ADAMTS1, SETBP1, NAV3, PSPC1, ZMYM2, ANKRD20A9P, TUBA3C, ANKRD26P3, KRTAP8-1, MIR4759, ADAMTS5, LOC641367, ZNF100, KRTAP22-2, KRTAP20-1, KRTAP6-2, KRTAP22-1, KRTAP6-1, KRTAP20-4, KRTAP6-3,
KRTAP20-2, KRTAP20-3, KRTAP15-1, KRTAP13-3, KRTAP13-4, KRTAP13-1, MIR4327, KRTAP27-1, KRTAP23-1, KRTAP13-2, KRTAP26-1, CLDN17, KRTAP25-1, LINC00307, KRTAP24-1, CLDN8, ZNF724, ZNF493, TNNI3K, AKAP6, KRTAP19-7, KRTAP19-4, KRTAP19-5, KRTAP19-6, KRTAP19-1,
KRTAP19-3, KRTAP19-2, ZNF90, LINC00664, CCBE1, ZNF708, ZNF430, TLCD5, ZNF728, TRIM29, OAF, ZNF492, GOLGA2P9, FPGT-TNNI3K, LOC649133, POU2F3, ZNF43, FXYD6, ZNF99, BACE1, BACE1-AS, MIR1270, ZNF486, IL10RA, CEP164,
RNF214, MIRLET7A2, MIR100, ZNF738, ZNF85, ZNF714, ZNF431, LOC645434, MIR4492, UPK2, RPL23AP64, ZNF208, FOXR1, ZNF98, ZNF729, ZNF676, MIR4493, LOC341056, BSX, HSPA8, CRTAM, CLMP, PCSK7, TAGLN, LOC100652768,
FXYD6-FXYD2, FXYD2, ZNF626, USP32P1, ARCN1, DDX6, VPS11, DPAGT1, HMBS, H2AX, C2CD2L, HERC2P7, ZNF726, HYOU1, SLC37A4, RPS25, MIR3656, TRAPPC4, CENATAC, SIDT2, APOA4, MIR125B1, BLID, OR8D4, OR6X1,
OR4D5, OR6T1, JHY, OR10S1, VWA5A, HAVCR1P1, TMEM225, OR8G2P, OR6M1, GOLGA8EP, LILRB3, LILRA6, HIVEP3, TTC36, TMEM25, WHAMMP3, TREH, ABCG4, NHERF4, NLRX1, PHLDB1, CXCR5, HINFP, BCL9L, GOLGA8IP,
APOA5, ZPR1, SIK3-IT1, APOC3, OR10G9, OR10G4, TBCEL, ZNF202, OR8D2, OR8B8, OR8B3, OR8B2, OR8G5, OR8G1, OR8B4, OR8D1, OR10G7, OR10G8, ZNF254, FYRD1, PANX3, SIAE, OR8B12, OR8A1, MPZL2,
CD3E, CD3D, CD3G, UBE4A, ATP5MG, LOC100131626, SPA17, ESAM, NRGN, VSIG2, SC5D, IFT46, DRC12, TUBGCP5, NIPA1, MIR100HG, PAFAH1B2, HEPACAM, HEPN1, BUD13, APOA1, MPZL3, SCN4B, MSANTD2, C1QTNF5,
THY1, RNF26, MFRP, USP2-AS1, USP2, MCAM, SLC25A51P1, GMDS, HERC2P2, CCDC15, TMPRSS13, SCN2B, TECTA, TMEM218, LOC283683, CBL, ARHGEF12, MKRN3, MIR4508, NDN, GRAMD1B, LINC00900, ANKRD30BP2, FEZ1, KMT2A,
JAML, NIPA2, GOLGA6L1, CLDN25, MAGEL2, MIR30A, MIR30C2, OGFRL1, SIK3, HYLS1, PUS3, PATE4, STT3A, ACRV1, CHEK1, PATE1, PATE2, PATE3, SDHAF4, FAM135A, MIR3167, KIRREL3-AS3, CADM1, NXPE2, HTR3A,
ZW10, LMBRD1, USP28, LINC00472, RPUSD4, DDX25, SRPRA, SIRAL1, FOXRED1, EI24, GSEC, HTR3B, GBA3, REXO2, LGSN, TIRAP, CDON, ST3GAL4, NXPE4, COL9A1, ADAMTS15, KIRREL3-AS2, SMAP1, BAGE, DCPS,
ZBTB44, NNMT, ST14, RIN3, SLC37A2, ZNF257, APLP2, NFRKB, TMEM45B, PRDM10-DT, GAMT, OR4N3P, PRDM10, RPS15, C19orf25, REEP6, PCSK4, ADAMTSL5, TMPRSS4, APC2, DAZAP1, MEX3D, MBD3, KCNQ3, SENCR,
KCNJ1, EFNA2, FAM174C, GOLGA8DP, C11orf71, NXPE1, RBM7, ZBTB16, CYFIP1, PTP4A1, NDUFS7, MUM1, REREP3, PLK5, FLI1, UQCR11, UBASH3B, KCNJ5-AS1, MYLK2, ATP5F1D, MIDN, TPX2, SNX19, LINC00320, CIRBP-AS1,
SPATA19, ARHGAP32, ADAMTS8, ZNF429, SORL1, MIR3193, ID1, HCK, DUSP15, KCNJ5, FOXS1, BCL2L1, ACAD8, THYN1, VPS26B, JAM3, COX4I2, CIRBP, HM13-AS1, MIR3668, BARX2, DSCAML1, CCM2L, PTPRG, CBARP,
GLB1L3, NCAPD3, PHF3, MIR4697, IGSF9B, LOC100132735, TM9SF4, MCTS2, HM13, LINC00028, GOLGA8S, B3GAT2, PDRG1, TTLL9, POFUT1, COL19A1, PLAGL2, TSPYL3, XKR7, MIR548A2, B3GAT1, COMMD7, DEFB124, REM1, TCF3,
ANXA10, DDX60, DEFB123, CBR4, DEFB119, HPF1, TP53AIP1, GLB1L2, DDX60L, LOC100128239, DEFB121, DEFB122, SH3RF1, DEFB118, C20orf203, KIF3B, B3GAT1-DT, MAPRE1, ASXL1, MIR548O2

Gene list: NCIH2110
disease: non-small cell lung cancer (lung primary) (Cell Line Ontology, CLO_0008054)
